Cone-rod synaptic disorder, congenital nonprogressive
Homo sapiens, DisGeNET, all sources

UMLS: C4041558
Class: Disease or Syndrome

Score 0.3 or more (13):
CABP4, CACNA1F, GNAT1, GNB3, GRM6, TRPM1, PDE6B, RHO, SAG, SLC24A1, NYX, LRIT3, GPR179

Score below 0.1, mostly text-mined (1):
CLOCK
